# negative regulation of Wnt signaling pathway involved in dorsal/ventral axis specification (GO:2000054)

Organism: Homo sapiens
Source: miEAA, GO Annotations indirect mature

microRNAs (28):
hsa-miR-10a-5p hsa-miR-10b-5p hsa-miR-1260b hsa-miR-127-3p hsa-miR-1343-5p hsa-miR-146a-5p hsa-miR-146b-5p hsa-miR-206 hsa-miR-27a-3p hsa-miR-27a-5p hsa-miR-3150a-3p hsa-miR-3175 hsa-miR-328-3p hsa-miR-335-5p hsa-miR-4292 hsa-miR-4667-5p hsa-miR-4700-5p hsa-miR-504-5p hsa-miR-582-3p hsa-miR-6763-5p hsa-miR-6791-5p hsa-miR-6825-5p hsa-miR-6852-5p hsa-miR-6878-5p hsa-miR-7153-5p
hsa-miR-744-5p hsa-miR-8089 hsa-miR-939-5p
